GO term: floral organ abscission
Species: Arabidopsis thaliana
Database: Gene Ontology annotations
Description: The controlled shedding of floral organs.
Identifier: GO:0010227
Parent terms: is a developmental process involved in reproduction; is a abscission; part of floral organ development
Aspect: biological process
Evidence codes: IBA biological aspect of ancestor; IEA electronic annotation; IEP expression pattern; IGI genetic interaction; IMP mutant phenotype

Genes annotated directly (27):
- AGD5 (ARF-GAP domain 5): acts upstream of or within, IMP PMID:19429787 | involved in, IMP PMID:23963677
- AGL15 (AGAMOUS-like 15): acts upstream of or within, IMP PMID:25730871; IEP PMID:27322882
- ARF2 (auxin response factor 2): acts upstream of or within, IMP PMID:16176952 | involved in, IBA
- ARP7 (actin-related protein 7): acts upstream of or within, IMP PMID:16040647
- AT1G64405 (uncharacterized protein): acts upstream of or within, IEP PMID:22992509
- AT2G44010 (uncharacterized protein): acts upstream of or within, IEP PMID:22992509
- AT3G14380 (Uncharacterized protein family (UPF0497)): acts upstream of or within, IEP PMID:22992509
- AT3G53040 (late embryogenesis abundant protein, putative / LEA protein): acts upstream of or within, IEP PMID:22992509
- AT3G56350 (Iron/manganese superoxide dismutase family protein): acts upstream of or within, IEP PMID:22992509
- AT5G05300 (uncharacterized protein): involved in, IEA
- AT5G50540 (uncharacterized protein): acts upstream of or within, IEP PMID:22992509
- ATH1 (homeobox protein ATH1): acts upstream of or within, IMP PMID:18757555
- BOP1 (Ankyrin repeat family protein / BTB/POZ domain-containing protein): acts upstream of or within, IGI with BOP2 PMID:15805484 | involved in, IGI with BOP2 PMID:15800002; IEA
- BOP2 (Ankyrin repeat family protein / BTB/POZ domain-containing protein): involved in, IGI with BOP1 PMID:15800002; IEA
- DOF4.7 (DNA binding with one finger 4.7): acts upstream of or within, IMP PMID:20466844
- HAE (Leucine-rich receptor-like protein kinase family protein): acts upstream of or within, IMP PMID:25730871
- IDA (Putative membrane lipoprotein): acts upstream of or within, IMP PMID:12972671; IMP PMID:18660431; IMP PMID:23479623 | involved in, IMP PMID:23963677; IEA; IBA
- IDL1 (inflorescence deficient in abscission (IDA)-like 1): acts upstream of or within, IMP PMID:18660431
- IDL2 (inflorescence deficient in abscission (IDA)-like 2): acts upstream of or within, IMP PMID:18660431 | involved in, IEA; IBA
- IDL3 (inflorescence deficient in abscission (IDA)-like 3): acts upstream of or within, IMP PMID:18660431 | involved in, IEA; IBA
- IDL4 (inflorescence deficient in abscission (IDA)-like 4): acts upstream of or within, IMP PMID:18660431 | involved in, IEA; IBA
- IDL5 (inflorescence deficient in abscission (IDA)-like 5): acts upstream of or within, IMP PMID:18660431 | involved in, IEA; IBA
- MKK4 (mitogen-activated protein kinase kinase 4): acts upstream of or within, IMP PMID:18809915; IMP PMID:25730871 | involved in, IEA
- MKK5 (MAP kinase kinase 5): acts upstream of or within, IMP PMID:18809915; IMP PMID:25730871 | involved in, IEA
- PGAZAT (polygalacturonase ADPG2-like protein): acts upstream of or within, IMP PMID:19168715
- SERK1 (somatic embryogenesis receptor-like kinase 1): acts upstream of or within, IGI with AGD5 PMID:20230490
- sks16 (SKU5 similar 16): acts upstream of or within, IEP PMID:22992509
